immune response-inhibiting cell surface receptor signaling pathway
Macaca mulatta, Gene Ontology annotations

The series of molecular signals initiated by an extracellular ligand binding to a receptor on the surface of the target cell capable of inhibiting an immune response.

Identifier: GO:0002767
Synonyms: immune response-inhibiting cell surface receptor signalling pathway
Parent terms: is a immune response-inhibiting signal transduction; is a immune response-regulating cell surface receptor signaling pathway
Child terms with annotated genes: natural killer cell inhibitory signaling pathway (2); Fc receptor mediated inhibitory signaling pathway (1)
Aspect: biological process
Evidence codes: IBA biological aspect of ancestor

Genes annotated directly: involved in, IBA (23):
- A0A5F7ZC60
- A0A5F7ZC84
- FCAR (Fc alpha receptor)
- GP6 (glycoprotein VI platelet)
- KIR2DL4 (killer cell immunoglobulin like receptor, two Ig domains and long cytoplasmic tail 4)
- KIR3DL0 (killer immunoglobulin-like receptor KIR3DL0)
- KIR3DL12 (killer-cell Ig-like receptor KIR3DL12)
- KIR3DL2 (killer cell immunoglobulin-like receptor, three domains, long cytoplasmic tail, 2)
- KIR3DL21 (killer cell immunoglobulin-like receptor, three domains, long cytoplasmic tail, 21)
- LILRA1 (leukocyte immunoglobulin-like receptor, subfamily A (with TM domain), member 1)
- LILRA2 (leukocyte immunoglobulin-like receptor, subfamily A (with TM domain), member 2)
- LILRA3 (leukocyte immunoglobulin like receptor A3)
- LILRA5 (leukocyte immunoglobulin like receptor A5)
- LILRAB (leukocyte immunoglobulin-like receptor, subfamily A, member b)
- LILRB1 (leukocyte immunoglobulin like receptor B1)
- LILRB3 (leukocyte immunoglobulin like receptor B3)
- LOC100424418 (leukocyte immunoglobulin-like receptor subfamily A member 6)
- LOC100429193
- LOC692338 (leukocyte immunoglobulin-like receptor, subfamily A (with TM domain), member 6)
- LOC695256 (leukocyte immunoglobulin-like receptor subfamily B member 5)
- LOC695533 (leukocyte-associated immunoglobulin-like receptor 1)
- LOC696069 (leukocyte-associated immunoglobulin-like receptor 1)
- NCR1 (natural cytotoxicity triggering receptor 1)

Further genes annotated to more specific terms (2):
CLEC12B, KLRC1
